GO0043295 glutathione binding
Mus musculus, miEAA, miRWalk GO mature

microRNAs (4):
mmu-miR-136-5p, mmu-miR-26a-5p, mmu-miR-30e-5p, mmu-miR-758-3p
